Meier-Gorlin syndrome
Rattus norvegicus, Alliance of Genome Resources disease annotations

A syndrome that is characterized by bilateral underdevelopment of the external ear, short stature, absent or underdeveloped patellae and severe prenatal and postnatal growth retardation.

Identifier: DOID:0060306
Synonyms: ear, patella, short stature syndrome; EPS; microtia, absent patellae, micrognathia syndrome
Parent terms: is a syndrome; is a Congenital Microtia; is a Micrognathism; is a Growth Disorders
Child terms with annotated genes: Meier-Gorlin syndrome 9 (1); Meier-Gorlin syndrome 10 (1); Meier-Gorlin syndrome 8 (1); Meier-Gorlin syndrome 1 (1); Meier-Gorlin syndrome 2 (1); Meier-Gorlin syndrome 3 (1); Meier-Gorlin syndrome 4 (1); Meier-Gorlin syndrome 5 (1); Meier-Gorlin syndrome 6 (1); Meier-Gorlin syndrome 7 (1)
Evidence codes: IEA electronic annotation

Associated genes (6):
- Mcm5 (minichromosome maintenance complex component 5): implicated via orthology, IEA based on MCM5 (Sce)
- Gins3 (GINS complex subunit 3): implicated via orthology, IEA based on PSF3 (Sce)
- Bmp5 (bone morphogenetic protein 5): implicated via orthology, IEA based on Bmp5 (Mmu)
- Orc4 (origin recognition complex, subunit 4): implicated via orthology, IEA based on ORC4 (Sce)
- Orc1 (origin recognition complex, subunit 1): implicated via orthology, IEA based on ORC1 (Sce)
- Cdc6 (cell division cycle 6): implicated via orthology, IEA based on cdc6 (Dre)

Further genes annotated to more specific terms (5):
- Donson (DNA replication fork stabilization factor DONSON)
- Gmnn (geminin, DNA replication inhibitor)
- Cdc45 (cell division cycle 45)
- Cdt1 (chromatin licensing and DNA replication factor 1)
- Orc6 (origin recognition complex, subunit 6)
